Organism: Drosophila melanogaster
Source: Alliance of Genome Resources disease annotations
Evidence codes: IEA electronic annotation

Associated genes (2):
- CG32454 (uncharacterized protein): implicated via orthology, IEA based on ICP55 (Sce), XPNPEP3 (Hsa)
- CG9581 (uncharacterized protein): implicated via orthology, IEA based on ICP55 (Sce), XPNPEP3 (Hsa)

Disease: nephronophthisis-like nephropathy 1
A nephronophthisis that has material basis in homozygous mutation in the XPNPEP3 gene on chromosome 22q13.2.
Identifier: DOID:0111117
Synonyms: NPHPL1; XPNPEP3-RELATED CONDITION
Parent terms: is a nephronophthisis
